GO term: cristae formation
Species: Macaca mulatta
Database: Gene Ontology annotations
Description: The assembly of cristae, the inwards folds of the inner mitochondrial membrane.
Identifier: GO:0042407
Parent terms: is a inner mitochondrial membrane organization
Aspect: biological process
Evidence codes: IBA biological aspect of ancestor; IEA electronic annotation

Genes annotated directly (6):
- G7NMJ0: involved in, IBA
- CHCHD6 (coiled-coil-helix-coiled-coil-helix domain containing 6): involved in, IBA; IEA
- APOO (apolipoprotein O): involved in, IBA; IEA
- APOOL (apolipoprotein O like): involved in, IEA; IBA
- DNAJC11 (DnaJ heat shock protein family (Hsp40) member C11): involved in, IEA; IBA
- IMMT (inner membrane mitochondrial protein): involved in, IBA; IEA

Genes annotated directly: involved in, IEA (6):
CHCHD3, LETM1, OPA1, SAMM50, SLC25A46, TAFAZZIN
